Gene list: rett syndrome
Species: Homo sapiens
Database: Harmonizome dataset DISEASES Text-mining Gene-Disease Association Evidence Scores
Description: A pervasive developmental disease that is a neurological and developmental disorder that mostly occurs in females and is caused_by a mutation on the MECP2 gene on the X chromosome. Infants with Rett syndrome seem to grow and develop normally at first, but then stop developing and even lose skills and abilities. (Human Disease Ontology, DOID_1206)
Set type: disease
Association: gene-disease associations from automated text-mining of biomedical literature
Measurement: association by text-mining

Genes (183):
MECP2, CDKL5, FOXG1, BDNF, DLX5, NTNG1, CXXC1, NTNG2, SIN3A, PRPF40A, UBE3A, MBD6, DLX6, NPY4R, BEND2, LINC01551, WDR45, FXYD1, IRAK1, PCDHB1, PCDH19, NGF, ATRX, RNF182, GABRA3,
SCML2, SETDB1, FMR1, SLC32A1, DNMT3B, GPRIN2, DNMT1, SHANK3, DMAP1, MEF2C, SYN1, CHAT, LRRC4C, SEMA3D, HDAC9, UQCRC1, PRPF3, H3-7, TAC1, H3-3B, H3-3A, PRPF40B, PRKD1, PTCHD1, CPSF3,
DGCR8, KLF7, GABRR2, HDAC2, HDAC1, IGF1, PRRG4, PQBP1, SETDB2, RPH3A, RELN, MBD1, PCDH7, SNRPN, TH, MBD4, NRP2, HTR7, GLUD2, FRG2, PTMS, POMC, TBL1XR1, PRPS1L1, SPOCK1,
TUBA1C, SELENOM, LRRC4, AR, EYA2, HTR1A, TUBA1B, FMN1, ST7, HNRNPF, KCNJ16, CREB1, HOXA1, GLRA2, GABRB3, NAV3, EPC2, SLC9A7, FKBP5, NCOR1, SMARCA1, LST1, CROCC, PTER, GDI1,
IMMP2L, HOXA2, MBD2, MOBP, UBE2I, SLC18A3, DROSHA, OPLAH, GDI2, HCFC1, FRG2B, SYP, TCF4, TPH1, BTD, FZD9, SH3GL2, FOLR1, SHANK2, UNC5C, RBSN, GABRA5, RAPGEF3, SIM1, MIR184,
PRPS2, ADAM23, HIPK2, GRPR, ARHGAP32, PCDH10, MNX1, DCX, HCCS, UBE2S, WRNIP1, UBA1, ATP6AP1, CDON, YBX1, CAMK2G, SQLE, PCDH11Y, STMN2, PHOX2A, NPY1R, UBE2K, PC, TLK2, GABRA2,
SOCS5, GHRL, SLC6A8, NLGN3, PCDH11X, OPHN1, MTOR, SYNE1, SLC9A6, RPS6, GRIA3, GTF2I, SEMA3F, MMP10, SMC3, FEV, GAD1, ADAM28, SIM2, PRPS1, SATB2, DNM1, VAMP2, SMARCA4, ATG4C,
SYT1, CFHR3, GJC1, CHRNA7, PLAGL1, H2AC20, H2AC19, H2AC18
